cellular response to isoquinoline alkaloid
Rattus norvegicus, Gene Ontology annotations

Any process that results in a change in state or activity of a cell (in terms of movement, secretion, enzyme production, gene expression, etc.) as a result of an isoquinoline alkaloid stimulus. An isoquinoline alkaloid is any member of a group of compounds with the heterocyclic ring structure of benzo(c)pyridine which is a structure characteristic of the group of opium alkaloids.

Identifier: GO:0071317
Parent terms: is a response to isoquinoline alkaloid; is a cellular response to alkaloid
Child terms with annotated genes: cellular response to morphine (9)
Aspect: biological process
Evidence codes: IDA direct assay; IEP expression pattern

Genes annotated directly (2):
- Egr1 (early growth response 1): involved in, IEP PMID:16448624
- Mecp2 (methyl CpG binding protein 2): involved in, IDA PMID:22262897

Further genes annotated to more specific terms (9):
Adcy8, Aif1, Atg7, Ccl5, Kcnj6, Oprm1, Ppp1r9b, Ptk2, RT1-Bb
